GOBP_SLEEP
Homo sapiens, MSigDB 2026.2.Hs, GO biological process

sleep

Exact source: GO:0030431

Members (25):
ADA ADORA1 ADORA2A ADRB1 CARTPT CHRNB2 CRH CSF2 DRD2 FXR1 GHRH GHRHR GHRL HCRT IL18 KCNA2 MCHR1 MRGPRX2 MTNR1B NMU PARP1 PER3 PLN PTGDS PTGER1
